# TEAD3 (TEA domain transcription factor 3)

Organism: Homo sapiens
Source: ChEA3 tissue library, circulatory
Content: genes co-expressed with the factor in samples of this tissue

Co-expressed genes (300):
CREB3L1, LOXL1, LGALS3BP, LARP6, COL1A1, GLI2, CACNG7, TM6SF2, ALDH1L2, TAGLN, COL1A2, BRSK1, KCTD11, MXRA8, ADAMTS2, DIPK1A, ITM2C, MACROH2A2, PDLIM2, C11orf24, ARHGAP1, TMEM198, OSMR, TPM2, COL16A1,
STC2, NXPH4, VASN, ARHGEF40, MYL9, MEIS3, VDR, DENND2B, NFIX, TSHZ3, MRAS, STBD1, PPIEL, DACT1, COL6A2, MAPRE3, RP11-29H23.5, ASPHD1, FAM168A, MSC, BAG2, EFEMP2, CHPF, ATP6V1B1, KDELR3,
ACOX2, HDDC2, TPBG, GRAMD2B, EMILIN1, NPTN, CERCAM, PRR16, COPZ2, CLEC11A, PCOLCE, B4GALT1, CIMAP1C, COL6A1, MXRA7, GATA4, ORMDL3, SMIM10L2B, TEAD1, SIPA1L1, FOXD1, MFAP5, ASB1, IRS1, SELENOM,
ECM1, SYDE1, GGT7, RP11-301M17.1, TGFBI, BACE1, ARNT2, RECK, C1QTNF1, UST, LRP12, INHA, ADAMTS12, LMO7, GPR176, GATA6, NTF4, GARS1, ZHX3, ASNS, FKBP10, SMARCD3, VAX2, RP11-48O20.5, PCDHGC3,
CHAC1, ADAMTSL5, SNX24, ADM2, SSC5D, LOX, CNN1, SLC13A3, CD200, CCDC89, SH3PXD2A, BET1L, B3GNT9, PKDCC, TSKS, PMM1, SLC2A10, SCARF2, ZNF703, CMKLR2, CDH2, DERL1, PIK3R2, PID1, IGFBP6,
AKT2, PCDHGB5, SLC6A9, STRADB, GLIS3, ARHGEF25, VSIR, C22orf46P, SPRED2, RAB7B, VLDLR, C1orf198, SIDT2, CNTNAP1, CLMP, WNK4, FBLN5, SEZ6L2, SPATA9, CAP2, ATXN10, SYNC, SLC1A5, MAP1A, ANKRD13A,
MAGEE1, PPP3CB, ITGBL1, FZD2, EPS8L2, NDFIP2, ZFHX4, CYB5R2, MYADM, EPDR1, PTGIS, LOXL3, GMPPA, MRC2, PGRMC2, PIANP, ALDH3B1, TPM1, RTL8C, B4GALT4, GPC1, SPEG, CYTH3, GYS1, GSDME,
HEG1, HERPUD1, PLPP7, CARS1, ANXA11, LMOD1, SV2A, TTPAL, UBE2E2, CTIF, PACS1, SH3BP1, GIP, MAP6, BCL9L, PCK2, SDC3, MOK, BCL2L2, HAPLN4, GFPT2, HEPH, PCDHGA12, SSH1, AVEN,
HCG4, SNX33, IGFBP3, DLG5, DYNLL2, PARVA, PRKAB2, ARSB, SH2D4A, CTF1, ADCY7, ARF4, CLDN12, TUSC3, SRF, MBOAT2, RARG, CMTM4, MPZL1, PCSK7, TBC1D20, SEC24D, C3orf18, PRKD1, SERTAD2,
DRP2, RNF112, C3, THY1, TADA3, DNAAF8, GS1-259H13.13, ADGRB2, DNAJC22, ACTA2, SEMA3C, FGF11, PPDPF, RNLS, RTL9, RCN3, TCF21, CUX1, FBXL22, PKD2, PHGDH, PRRX1, AC024937.6, TRIM61, L3HYPDH,
JDP2, NPAS4, FBN1, SGPP1, ZNF239, CCDC8, SNAI2, COL6A3, MAGEF1, GLI1, BDNF, LMO4, TNS3, EDIL3, NTNG2, INHBE, SLC16A2, MFF, SERPINE2, NIT2, CALD1, SHOX2, ZDHHC9, AEBP1, CACNG8,
MID1IP1, HSPB6, EPHB3, MFAP3L, ELOVL3, MSRB3, THBS2, ITGA11, LURAP1L, RSU1, PSAT1, EDA2R, RUSC2, FRMPD4, NT5C1B, CCDC136, ATP6AP2, UNC5B, GLIS1, POFUT2, RP11-495P10.9, STK38, RFTN1, PITX3, THPO
